Tapinella panuoides: curated Gene Ontology annotations
Source: UniProt-GOA
Evidence codes: EXP inferred from experiment

L-tyrosine:2-oxoglutarate transaminase activity (molecular function, GO:0004838)
- atrD (L-tyrosine:2-oxoglutarate aminotransferase atrD): enables, EXP PMID:18805498
